Set: Human adenovirus D8 pVI (gene: L3)
Species: Homo sapiens
Database: Enrichr library Virus-Host PPI P-HIPSTer 2020
Set type: human proteins that interact, or are predicted to interact, with a virus or viral protein
Resource: http://phipster.org/

Genes (18):
YWHAH MDM2 YWHAB HSPA4 YWHAG STAT1 SRC HSPA8 BAG3 HSPA5 YWHAZ YWHAQ STAT3 YWHAE SFN GRB2 ATM CTNNB1
